# hsa-miR-320c

Organism: Homo sapiens
Source: Harmonizome dataset TargetScan Predicted Conserved microRNA Targets
Set type: microRNA
Association: target gene-microRNA associations predicted using conserved miRNA seed sequences
Measurement: association by computational motif search

Genes (786):
RASA1, ARL8B, PLEKHA5, MLLT3, KCNS3, DAZAP1, CDH20, ITPK1, KIAA0825, BOD1L1, SLC28A3, ARFIP1, COPS2, RIT1, MED21, TANC1, CDK13, SPOPL, TIMM8B, CCR7, RBM24, DHX15, VDAC1, SMARCD2, KDSR,
RGS9BP, PLPPR1, NR2E3, NPAS2, RAI2, CTSV, KITLG, CCDC152, PCDH19, RCN2, NRK, NKX2-4, SEC63, BMPR1A, GNAI1, TSC22D4, ASH2L, PBX3, GABPB1, BANP, NABP1, GLIS3, SLCO1A2, LIMCH1, RAD21,
GOLGA1, IPO5, MRFAP1, PBX1, PRKAG2, EIF2B1, RAC1, TRIAP1, MN1, GMCL1, OSTC, PTEN, C4orf33, ZDHHC15, KIF26A, QSOX2, EREG, FOXQ1, ING5, VPS37B, SNTB1, HAS3, TPM3, MTMR12, CYRIB,
ARMCX2, AKAIN1, FANCF, DLX1, IGF2BP3, DCC, ZSWIM6, CDK6, TAMALIN, KDM7A, ARPP19, TRAPPC8, HELZ, PHF1, TMEM108, RAB3GAP2, PCSK6, PALM2AKAP2, OLIG3, LMO3, SCOC, POPDC1, MIER3, HECA, TGOLN2,
SLC6A8, PSMF1, TSHZ3, RUSF1, PCSK7, ZC3H12C, MAGOHB, SFTA3, MSI2, VIM, CKAP5, ALKBH5, RASSF8, PARP8, MINDY2, PLXNC1, LHFPL3, NCAPD3, N4BP1, CHIC1, LAMP1, BMP6, EPO, KLHL36, FLRT3,
ARMC1, SECISBP2L, RCBTB2, NRN1, ZNF280C, HEY1, IRF6, ARF1, ZFP91, DLGAP4, PAK5, STUM, SUPT16H, SLITRK3, WTAP, ATG14, MYL12A, ALG9, PPP2R2C, KIAA1549, RAP1A, NALF1, SGCB, PRPS1, EYA3,
DNER, FAM8A1, HIVEP2, FHIP2A, VSTM4, DHDDS, RAD23B, HSF5, SASH1, BMI1, CNKSR2, STAG2, RAPGEFL1, IFT57, EFS, DBN1, MYEF2, ANKRD13A, SYNGR2, COMMD3-BMI1, LNPK, CTPS1, STX3, USP12, USP44,
FUS, TMEM106B, PYGO2, CAPRIN1, ELAPOR1, ST6GAL2, RANBP2, NAP1L5, PLK3, TMEM47, KLF13, SH2B3, GTPBP2, SMG7, DUSP16, ZNF3, EYA4, ZC3H7B, WDTC1, MEX3B, ZDHHC3, VLDLR, CDH2, SPTSSA, GPR107,
C8orf88, RPL15, WLS, HLTF, NR2C2, SNX16, ATP2A3, GSPT2, XPO1, ATL3, PRKG1, TWF1, MTSS1, CYTH1, SMIM15, SEMA3A, DISP3, ZIC3, RRP1B, ATF7IP2, CREB5, ARPC5, MAP1LC3B, LOXL3, PTGER3,
DCAF10, DENND5B, ZCCHC8, PIGK, HOXA10, EIF4B, CBLN1, TRAF7, FRAS1, TOMM70, MAPK9, MAPK8IP3, NONO, VPS39, SLC48A1, TOR1AIP2, YES1, RETSAT, GSPT1, CISD1, ST3GAL1, OLA1, CLASP1, ZNF652, RAB27A,
PPP1R16B, KLHDC10, PARD3B, ATP6V1A, BLCAP, GHITM, TFAP2B, TMEM64, SETD6, EEF1AKMT2, SHMT1, RAPH1, PARD6B, SMU1, EMILIN2, RAB11A, HNRNPH1, AP3M1, TPD52L2, CNOT4, LZTS3, SLC17A5, NDRG3, UBE2D3, C1QL3,
HNRNPC, POLE4, ONECUT1, HSPA4, SHTN1, PTPRB, SH3RF1, ERMN, CALD1, ADCYAP1, TENT4B, WAC, MTAP, ECPAS, HACD3, NRL, MTDH, CRYBG1, WARS2, ZNF281, POLE3, SKIDA1, ESRRG, XKRX, TBC1D15,
MRPS25, PAN3, IRAK2, ENAH, POU2F2, NAA20, YWHAQ, HS6ST1, CEMIP2, HOXB4, LRRFIP1, SNTB2, YWHAZ, HIPK3, CMPK1, SALL2, NPC1, CNOT7, SHISA7, CSNK1E, TNKS2, RETREG1, TANC2, NXT2, PFKM,
RHOBTB3, MBD2, TIPARP, MIER1, PTBP3, SPCS2, LRRC4, DICER1, BMP3, GARIN3, SLC6A6, ANGPTL1, SOBP, KMT5B, GXYLT1, MAGI1, MMP16, S1PR1, JAKMIP3, MZT1, CMTM4, SRSF7, CUX1, SATB2, NEDD4L,
CHGA, ELL2, GNE, UNC5A, RBBP6, TPD52, TMT1A, RGS5, CDC73, SMAP1, SRRM1, MEGF11, RXRA, ATP11A, THSD7A, LRRTM1, XIAP, SORBS2, CPEB3, SDHC, CHMP4C, MMUT, IPO7, AGFG1, RBBP5,
CPEB1, SH3KBP1, RNF150, ARL5A, ZNF664, ACTL6A, SIX2, PARD6G, LMLN, CHST8, ZNF398, MTRNR2L1, SH2D4B, PCDH9, PRKAR1A, ARHGEF39, POU3F2, SENP5, RAB39B, TRIM32, CBL, SLC7A14, LRP6, YWHAG, SELENON,
USP14, SAMD4A, SIAH2, CLASP2, CSNK1G3, CEP68, TNKS, ZNF512, PCSK1, TNPO1, RMDN3, TC2N, ABHD13, FOXM1, WWTR1, DIP2C, MYH10, C1GALT1, SLC71A1, TRIM36, SREK1IP1, RELL1, SAT1, DNAJA2, PCDHA4,
FSD1L, GGCX, PCDHA10, CTSB, PCDHA11, PCDHAC1, FIGN, PCDHA12, DMD, PCDHA13, PCDHA7, PCDHA6, PCDHA1, PCDHA3, PCDHA2, PCDHA5, PCDHA8, PCDHAC2, PCDHA9, TUBA8, TRABD2B, MYT1L, RBPJ, PPM1H, TRIM41,
AK4, VKORC1L1, SUZ12, STK4, CYLD, TBX2, CLCN5, FAM120C, MAPK1IP1L, FAM135B, BICD2, ADGRE5, CDKN1C, APPL2, MDK, IRAK3, WDR1, YIPF5, ELOVL6, TPBG, PDCD4, RAD9A, DCUN1D4, CCDC117, NEK9,
UBXN4, KRIT1, HIF1AN, OSBPL3, BANF1, FBXW7, PLK2, SORCS1, RAB14, DCP1A, DHX40, TFCP2, PPP1R3F, WDR3, CANX, CPD, KCMF1, RUNX1, ZFHX4, THUMPD3, APBA2, PER2, SLC35C1, PHC1, SRGAP2,
UNKL, PPIL2, MSANTD4, PHOX2B, SESTD1, ENPEP, MYO10, PRRG1, WIPF3, GOLGA3, ZCCHC2, OXSR1, RAB3D, VGLL3, GNAZ, CRKL, SLC25A12, MBLAC2, SND1, ATP13A3, CD59, BHLHE22, B3GALNT2, RYR3, YAF2,
MEIS2, KLLN, GOT2, ABCG1, MGRN1, FXR1, SIN3A, TMEM167B, CYBRD1, C17orf75, KDM5A, IGF1, USP46, PTCHD1, SDK1, ARHGAP26, CXCL14, FLNC, AUTS2, DPYSL3, CALM3, NR1D2, PPP1R11, SUPT7L, NSMF,
PID1, ARHGAP44, TNRC6C, CAMTA1, E2F1, GLRA3, ID4, TFAP2C, TASOR, CHTF8, STIM2, WNK1, YTHDF1, CNBP, SOX4, MEX3D, PHF8, DCAF12, HIC2, INSM1, NCDN, GPBP1, H3-3B, KCTD9, PDS5A,
PPP1CB, MID1, TSC22D3, KAT6B, B4GALT6, CBLL1, SPATA18, STK24, ITGB3, CERT1, SMAP2, TGFBR2, SMARCC1, MB21D2, DTNA, SFMBT1, ARID5B, SMARCE1, TAOK1, GMFB, BAK1, IDE, YIPF6, ETS2, RBMS3,
CHMP7, EPN2, CHFR, TMEM121B, NALF2, RNF125, PDE12, PPP2R5B, SERBP1, PLAG1, PLCG1, SSPN, EGR3, TLK2, SKAP2, CACNG2, POU3F1, NLN, DESI2, AGPAT3, PIK3R1, LPIN3, ANKRD52, SYNCRIP, MOB3B,
BCAP29, MRTFB, SESN2, NIPA1, ULK1, NAA40, SHB, HS2ST1, GDAP1, MTF1, SUSD6, RREB1, NUFIP2, ANKFY1, GPR88, CRK, ETV1, ARL4A, TMEM151B, MYRF, NEXMIF, CAVIN1, SLC5A3, APBB2, HAPLN1,
E2F3, ENY2, ZFP36L1, FUT9, BAHD1, RSU1, FBXO28, IL6R, SLC25A36, CCND2, DNAJC3, BCAT1, DGKE, AGPS, RELT, MIDEAS, EVI5, MMP19, PHTF2, BICDL2, IKZF2, UBE2Z, ACAP2, MOB3C, RAP2B,
TBL1X, KIF3C, VPS36, RBM33, PAIP2B, LDLRAD4, E2F7, PFKFB2, ZMIZ1, SMG1, ATAD2B, TNRC6B, MCTS1, SYT11, AIF1L, ARHGAP5, CSRNP3, ANKH, SAP30L, NRP1, SMURF1, CALN1, ACVR2B, FAM199X, ITPRIPL2,
WWC2, TSC1, CSRNP2, TLL2, ONECUT2, FGF9, INO80D, ZBTB33, MAPK1, FAR1, FZD3, GRB2, PELI2, EIF5A2, PHIP, PI15, FRMPD4, ZNF516, ATRX, TFCP2L1, TBL1XR1, C21orf91, SCAI, PDE4D, SREK1,
LIN7C, ZMAT3, SPTLC2, HYCC2, PURB, TMCC1, PDK3, RETREG2, ZDHHC21, KCTD2, RIMS4, GID4, TGFBR1, FAM117B, ADGRL1, PCGF5, MTCL2, DIXDC1, ILDR2, POU2F1, RAP2C, PDE10A, IGF1R, HIPK2, GNS,
DCBLD2, NFIA, SLC22A3, MBNL3, DOK6, SMAD4, DNAJC16, ICMT, BRWD3, CNOT6, OTUD7B, FOXO3, PGR, SP1, BBX, PCGF3, CNOT6L, PRTG, HDAC4, STRN, NEGR1, AKT3, CREBRF, CYTH3, CACNA1C,
RUNX1T1, MEX3A, DLG2, PPARGC1B, CACNA1E, SF3B3, ATF7, NR3C1, SRRM4, TSPYL5, MKLN1

Link: http://www.targetscan.org/cgi-bin/targetscan/vert_70/targetscan.cgi?mirg=hsa-miR-320c
